# Abnormal Ceramide Level MP:0012232

Organism: Mus musculus
Source: Enrichr library MGI Mammalian Phenotype Level 4 2024
Set type: genes associated with a phenotype
Resource: http://www.informatics.jax.org/

Genes (21):
- Hprt1 (hypoxanthine phosphoribosyltransferase 1)
- Gk5 (glycerol kinase 5)
- Acer1 (alkaline ceramidase 1)
- Cerk (ceramide kinase)
- Asah1 (N-acylsphingosine amidohydrolase 1)
- Smpd1 (sphingomyelin phosphodiesterase 1, acid lysosomal)
- Plin5 (perilipin 5)
- Sgpp1 (sphingosine-1-phosphate phosphatase 1)
- Degs1 (delta 4-desaturase, sphingolipid 1)
- Pnpla1 (patatin-like phospholipase domain containing 1)
- Mfsd2b (MFSD2 lysolipid transporter B, sphingolipid)
- Zfp750 (zinc finger protein 750)
- Elovl1 (ELOVL fatty acid elongase 1)
- Npc1 (NPC intracellular cholesterol transporter 1)
- Sgpp2 (sphingosine-1-phosphate phosphatase 2)
- Sgms1 (sphingomyelin synthase 1)
- Sgms2 (sphingomyelin synthase 2)
- Acer3 (alkaline ceramidase 3)
- Abhd5 (abhydrolase domain containing 5)
- Cers6 (ceramide synthase 6)
- Cers4 (ceramide synthase 4)
